Organism: Homo sapiens
Source: ChEA3 tissue library, adipose
Content: genes co-expressed with the factor in samples of this tissue

Co-expressed genes (300):
CXXC1 YJU2B PHETA1 IRF3 FN3K CCDC9 PPOX SLC35H1 ATXN7L2 PTOV1 BATF2 ARHGEF17 NEURL1 POLR2J4 TOR4A NUP62 ZNF71 ZC3H18 RP13-104F24.3 PPM1F MAD1L1 SLC12A9 HEY2 ABC13-48559800H2.1 PGF
DPF1 UNKL FTH1P20 SHISA7 NPRL3 CHST6 CFHR1 BCORL1 RPL37P23 RP11-386M24.4 RPL14P3 RP1-159M24.1 DNM1 RP11-244J10.1 CTC-338M12.13 RP11-176H8.3 AC006014.8 RLIMP2 CARD10 PIPSL DPY19L1P2 RP11-73B2.6 A2ML1 EFHC2 TMEM259
POLR2H AGAP3 PPDPFL ALKBH2 TNRC18P1 RP11-402K9.1 RHBDF1 RABEPK RP11-475C16.1 HGS GS1-114I9.3 TIPIN GGA1 KLHL4 ARG2 LMF2 EEF1AKMT3 HFM1 RHOT2 RP11-452N17.1 ZFP2 TTC39A HSP90AB3P CEACAM3 TMEM17
DMC1 HDAC10 TCIRG1 CYP4F11 ZBTB7A DUOX1 ARHGAP33 SCNN1D NRBF2P3 UPF1 TSC2 MIB2 STARD10 INTS11 NEDD8-MDP1 BRAT1 DENND6B INPP5E TMEM184B ZNF213 TAOK2 LA16C-306E5.2 EPN1 WBP2 RBM38
TBC1D13 AP5B1 CROCC PRKRIP1 TMEM186 UCKL1 LRCH4 PPP6R1 CPSF1 IFT122 TIFA CLPP AC138969.4 SGSM3 HERC2P4 POMT2 GALE SIX5 MACROD2 LTBP3 GAK RP11-5A19.5 CRACR2A ATP13A2 KIFC2
TBC1D10C EEF1A1P6 GCOM1 NDOR1 PTGDR EXD3 CH507-9B2.9 CHRNA7 EML3 RHPN1 TRIML2 TUBB2BP1 HCST ANAPC11 FBRSL1 IDUA RAB11B RALY FAM53C FLYWCH1 ZDHHC8 CMTM7 MTA1 TMEM175 CEP131
ULK1 ZNF503 RGMA DCAF15 CHRD RABL6 ZNF865 SH3GLB2 NELFA TRMT2A C1orf159 ALDH16A1 CRADD ZNF775 CLCN7 SNRNP70 RUSC1 CH17-5A7.1 SF3A2 ZMIZ2 HMG20B ENKD1 PELP1 ABHD17A CAPN10
TCEA2 CHTF18 DMPK NOXA1 INPPL1 CCDC61 PIDD1 PFKL PIGQ AC093616.4 LCMT1 FAM149A PKD1 ARRDC1 PPP1R12C TAB1 RPS23P8 CHERP CRIP2 NPDC1 CRACR2B ZNF467 GDI1 TIMM8A RANBP3
SCRIB E4F1 YJEFN3 TELO2 ZNF316 TYK2 FHIP2B SGTA DNM2 TRABD MAPK8IP3 TNK2 MAP3K10 PRR14 DHX30 HNRNPUL2-BSCL2 CLCN6 SPSB3 TEPSIN BAHCC1 AC005077.14 QTRT1 ARHGEF1 ATG4B SLC75A1
NOC4L GRIPAP1 DUS1L LZTR1 BICRA CDK10 POLRMT LZTS2 MED25 RNF126 NPEPL1 MARK2 ABCF3 NELFB SNAPC4 MZF1 TNFRSF25 NAA10 PPP1R16A RNASEK-C17orf49 FBXL8 MED24 SSBP4 PPP2R3B CDC42EP1
TAPBPL SLC38A10 TBC1D17 LRSAM1 ZFPM1 CAMTA2 TMUB1 GLI4 GSDMD CLASRP RFNG FZR1 FAAP20 ATN1 BAIAP2L2 YTHDF1 TPM3P9 MLLT1 INF2 COL18A1 TBKBP1 PLA2G4B GET4 MAP3K11 ATP13A1
IFRD2 H1-10 CCDC124 ZFTRAF1 APBA3 KLHL17 ASTE1 ZNF358 SRRT CORO1B TUBGCP6 RTL8C NAPA ZBTB17 SH2B1 ZDHHC1 FBXL6 ZNF792 STRN4 CCDC154 ARHGDIA TAF1C FCSK AKAP8L BTBD2

Transcription factor: ZNF444 (zinc finger protein 444)
